# hydrolase activity, hydrolyzing O-glycosyl compounds

Organism: Schizosaccharomyces pombe
Source: Gene Ontology annotations
Aspect: molecular function
Evidence codes: IBA biological aspect of ancestor; IEA electronic annotation; ISM sequence model

Catalysis of the hydrolysis of any O-glycosyl bond.

Genes annotated directly (6):
- agl1 (maltose alpha-glucosidase Agl1): enables, IEA; IBA
- asl1 (O-glucosyl hydrolase Asl1): enables, ISM
- gto1 (alpha-glucosidase): enables, IEA; IBA
- gto2 (alpha-glucosidase): enables, IEA; IBA
- meu17 (glucan-alpha-1,4-glucosidase): enables, IBA; IEA
- SPOM_SPAC4H3.03C (glucan 1,4-alpha-glucosidase): enables, IBA; IEA

Genes annotated directly: enables, IEA (10):
bgl2 crr1 exg1 ghs2 gls2 inv1 inv2 mel1 SPOM_SPAC23H3.11C SPOM_SPBC1683.04

Further genes annotated to more specific terms (25):
- exg2 (glucan glucosidase exg2)
- ams1 (alpha-mannosidase)
- aah2 (alpha-amylase 2)
- dcw1 (mannan endo-1,6-alpha-mannosidase)
- eng1 (cell septum surface endo-1,3-beta-glucanase Eng1)
- exg3 (cell wall glucan 1,3-beta-glucosidase Exg3)
- dfg502 (mannan endo-1,6-alpha-mannosidase)
- mal1 (maltase alpha-glucosidase Mal1)
- SPOM_SPAC27E2.01 (glycosyl hydrolase family 13 protein)
- adg3 (beta-glucosidase Adg3)
- SPOM_SPCC11E10.09C (alpha-amylase-like protein)
- agn1 (cell wall glucan endo-1,3-alpha-glucosidase Agn1)
- ntp1 (alpha,alpha-trehalase Ntp1)
- mug191 (alpha-1,6-mannanase)
- psu1 (beta-glucosidase Psu1)
- SPOM_SPBP23A10.11C (circularly permuted 1,3-beta-glucanase)
- psu2 (beta-glucosidase Psu2)
- gls1 (glucosidase I Gls1)
- aah3 (GPI-anchored glycosyl hydrolase family 13 protein)
- mde5 (alpha-amylase)
- eng2 (endo-1,3(4)-beta-glucanase)
- agn2 (glucan endo-1,3-alpha-glucosidase Agn2)
- mug157 (protein mug157)
- dfg501 (mannan endo-1,6-alpha-mannosidase)
- mns1 (mannosyl-oligosaccharide 1,2-alpha-mannosidase)

Identifier: GO:0004553
Synonyms: O-glucosyl hydrolase activity
Parent terms: is a hydrolase activity, acting on glycosyl bonds
Child terms with annotated genes: beta-fructofuranosidase activity (2); mannosidase activity (7); galactosidase activity (1); glucosidase activity (24); trehalase activity (1); amylase activity (5)
